Organism: Homo sapiens
Source: MSigDB 2026.2.Hs, GO cellular component

Members (12):
- CTTN (cortactin)
- MYH10 (myosin heavy chain 10)
- MYO9B (myosin IXB)
- CTTNBP2 (cortactin binding protein 2)
- KPTN (kaptin, actin binding protein)
- ITPKA (inositol-trisphosphate 3-kinase A)
- ACTN2 (actinin alpha 2)
- ACTB (actin beta)
- MYO6 (myosin VI)
- ACTN4 (actinin alpha 4)
- FAM107A (family with sequence similarity 107 member A)
- ITSN1 (intersectin 1)

Gene list: GOCC_POSTSYNAPTIC_ACTIN_CYTOSKELETON
postsynaptic actin cytoskeleton
Exact source: GO:0098871
